# primary coenzyme Q10 deficiency 2

Organism: Mus musculus
Source: Alliance of Genome Resources disease annotations
Evidence codes: IEA electronic annotation

A primary coenzyme Q10 deficiency that has material basis in an autosomal recessive mutation of the PDSS1 gene on chromosome 10p12.1.

Associated genes (1):
- Pdss1 (prenyl (solanesyl) diphosphate synthase, subunit 1): implicated via orthology, IEA based on PDSS1 (Hsa)

Identifier: DOID:0070239
Synonyms: COQ10D2; deafness-encephaloneuropathy-obesity-valvulopathy syndrome; hearing loss-encephaloneuropathy-obesity-valvulopathy syndrome; PDSS1-RELATED CONDITION
Parent terms: is a coenzyme Q10 deficiency disease
